Phenotype: increased hepatic glucose production
Species: Mus musculus
Database: Mouse Genome Informatics, Mammalian Phenotype annotations of single-gene genotypes
Description: increased production of glucose in the liver
Identifier: MP:0020102
Parent terms: is a abnormal hepatic glucose production

Genes whose perturbation gives this phenotype (6):
- Nucb2 (nucleobindin 2): Nucb2<tm1.2Vdix>/Nucb2<tm1.2Vdix> PMID:30067966
- Alkbh7 (alkB homolog 7): Alkbh7<tm1.1Klng>/Alkbh7<tm1.1Klng> PMID:23572141
- Dusp1 (dual specificity phosphatase 1): Dusp1<tm1Brv>/Dusp1<tm1Brv> PMID:16814733
- Ccar2 (cell cycle activator and apoptosis regulator 2): Ccar2<tm1Dac>/Ccar2<tm1Dac> PMID:26074075
- Wdfy2 (WD repeat and FYVE domain containing 2): Wdfy2<tm1.1Wgz>/Wdfy2<tm1.1Wgz> PMID:32641353
- Baiap2l1 (BAI1-associated protein 2-like 1): Baiap2l1<tm1Zgh>/Baiap2l1<tm1Zgh> PMID:23896986
